poly-hydroxybutyrate biosynthetic process
Escherichia coli K-12, Gene Ontology annotations

The chemical reactions and pathways resulting in the formation of poly-hydroxybutyrate (PHB), a polymer of beta-hydroxybutyrate and a common storage material of prokaryotic cells.

Identifier: GO:0042619
Synonyms: PHB biosynthesis; PHB biosynthetic process; poly-hydroxybutyrate anabolism; poly-hydroxybutyrate biosynthesis; poly-hydroxybutyrate formation; poly-hydroxybutyrate synthesis
Parent terms: is a biosynthetic process; is a poly-hydroxybutyrate metabolic process
Aspect: biological process
Evidence codes: IDA direct assay; IMP mutant phenotype

Genes annotated directly (1):
- ydcS (putative ABC transporter periplasmic binding protein/polyhydroxybutyrate synthase): acts upstream of or within, IDA PMID:18640095; IMP PMID:18640095
